Relations of Homo sapiens EPHA1 in MSigDB transcription factor motif sets, through Pathway Commons

EPHA1 has its expression controlled by FOXM1; GTF2A1; GTF2A2; JUN; KLF12; MAZ; PAX4; PAX5; SP1; STAT1; TCF3.